Transcription factor: THRB (thyroid hormone receptor beta)
Species: Homo sapiens
Database: ChEA3 tissue library, upper GI
Content: genes co-expressed with the factor in samples of this tissue

Co-expressed genes (300):
FNIP2, TOMM20L, GEMIN8, ZNF815P, FRG1EP, RP11-158I3.1, SOCS5P2, OR1N2, HMGB1P37, C16orf78, GDPD4, RP11-299H22.3, AP000705.8, RPS20P14, SLC49A3, SPTSSB, LRRC72, RP4-535B20.2, SOX5, RP11-324H7.1, NKAIN3, RP11-333E13.2, DISP1, MAP3K3, ADGRG4,
RPL21P71, ANKMY1, RP11-864G5.1, JADE1, SLC12A3, TIGD1, APOBEC4, GRM4, RANGRF, MTND1P22, MROH9, BTNL2, SLC4A3, RPL23AP49, HLA-DOA, RP11-1070B7.3, PTPRVP, RPL7P24, PPP1R14B, PDF, TNRC18P2, STAP1, AC092155.1, ZNF18, DPPA2,
SYNPR, RTL8B, CHCHD4, ZNF670-ZNF695, TRIM9, RNF41, RPSAP70, COG8, RAB40C, FRG1DP, AIRE, PRICKLE3, TAS2R4, SLC13A1, LHFPL3, ITGA11, SETD4, GRIK4, RP11-331F4.4, TSPYL3, IL19, RP11-717K11.2, MRRF, FIGNL1, UTP3,
EIF5A2, CHIA, PLCB4, DEPTOR, OR7A5, ZNF28, C11orf65, SPINK9, GEMIN6, CCDC40, RP11-420K10.1, ANXA6, CFAP77, RP11-206L10.8, THYN1, KRABD2, RPL7P6, HSP90AB4P, IRAG1, NDUFAF1, UTP15, H2AC18, DNAJC19P6, RP11-448N11.2, AC004076.7,
PCDHAC1, RP11-292B8.2, FOXO4, FYCO1, RP11-395P16.1, EXOC4, RP11-290D2.5, H2AC9P, KISS1, RP11-305M3.2, AXDND1, IPCEF1, LILRB1, TXNIP, KCND3, AGR2, RP5-1068B5.1, LRRC3B, ADNP2, MROH8, AC010132.11, FOXN3, COL20A1, TYK2, EXOSC3,
IGDCC3, HNRNPA1P47, FOLR3, EVA1A, ZNF317, CLDN11, RP11-345P4.6, ADGRA3, VIM, LGALS2, SLC9D1, DET1, MYO1C, ORM2, RP11-745O10.4, PCDHGA9, DMAC2, RANBP3, TFCP2, EGLN1, PML, GASK1B, AC007325.1, CCDC141, DOHH,
GNA12, TLE2, AC037459.4, BTN2A3P, ZNF607, KB-67B5.12, ZNF117, KANSL2, TTC23, RP11-1267H10.4, RP11-274B21.3, CCDC57, DEPDC5, RHOBTB1, CCDC69, BHMT2, CPNE5, MYL5, ZNF347, ARRDC4, TOMM6, RPS23P1, RP11-77O7.1, PABPC1P1, SPINK1,
ZDHHC15, LGR4, MCRS1, ZNF507, RP11-380G5.3, GPN2, GREB1, REV3L, MEF2D, RPL34P31, KCNA1, HECA, PRDM16, CALCOCO1, MCMDC2, COP1, COQ10B, RGS4, TRIM36, TCF24, MYZAP, RP11-219A15.1, SHROOM4, HSD17B11, EPB41L5,
TMC8, XYLB, PCDHB12, EEF1B2P4, SLC17A9, GATA6, AKR7L, CLEC11A, C2orf72, A4GNT, LSM12, NIFKP4, OSBPL7, AKAP14, MSMB, CYSTM1, DUSP19, RP3-393P12.1, GPRC5C, NR1H2, ZNF787, FYB2, ZNF93, RPL7P15, SGCA,
ANXA10, NDUFS3, SOX12, POM121L7P, RPL17P43, HOXB5, LRRC55, ZNF699, C3orf62, AC009961.2, LPP, SGSM3, TBC1D7, ACE, KIF5B, DHFR2, ZIC4, NEK6, NRIP1, AC091493.1, TRIP11, ERMARD, GNPAT, CCNI2, LIPE,
RFLNA, SYNPO2, NNT, C1orf167, PRSS2, RNF150, FOXP4, NDE1P2, SLC39A8, LRP5, UBE2D4, RPS5, PHF10, MOB4, NFATC1, FMO5, CALHM2, AP3S2, R3HDM2P2, MAOA, ZFAND6, USP38, PGCKA1, ADPRH, RPL21P33,
CMSS1, AMELX, SLC25A38, AC011933.2, ZBTB47, SETD3, TMEM252, PDZK1, RPL5P34, TNS1, SULT1C2, ADAM19, MEMO1, MMAA, COL19A1, C16orf54, GTF2IP20, SORBS1, CRIPTO, KDM5A, SLC9A1, RGL3, SIX4, TAGLN, HOXB7
